Organism: Homo sapiens
Source: miEAA, NPInter mature

microRNAs (9):
- hsa-miR-125b-5p
- hsa-miR-130a-3p
- hsa-miR-130b-3p
- hsa-miR-142-3p
- hsa-miR-301a-3p
- hsa-miR-301b-3p
- hsa-miR-3666
- hsa-miR-4295
- hsa-miR-454-3p

microRNA set: CHMP3
